# Endometrioid Carcinomas

Organism: Rattus norvegicus
Source: Rat Genome Database disease ontology annotations
Evidence codes: ISO sequence orthology

An adenocarcinoma characterized by the presence of cells resembling the glandular cells of the ENDOMETRIUM. It is a common histological type of ovarian CARCINOMA and ENDOMETRIAL CARCINOMA. There is a high frequency of co-occurrence of this form of adenocarcinoma in both tissues.

Genes annotated directly (39):
- Ca9 (carbonic anhydrase 9): ISO PMID:17452774
- Cdkn1b (cyclin-dependent kinase inhibitor 1B): ISO PMID:17985331
- Erbb2 (erb-b2 receptor tyrosine kinase 2): ISO PMID:16962163
- Esr1 (estrogen receptor 1): severity, ISO PMID:14559803
- Mapk3 (mitogen activated protein kinase 3): treatment, ISO PMID:24917306
- Birc5 (baculoviral IAP repeat-containing 5): ISO PMID:16803539
- Wif1 (Wnt inhibitory factor 1): ISO PMID:16436637
- Msln (mesothelin): ISO from CTD PMID:14576474
- Bmp4 (bone morphogenetic protein 4): ISO PMID:12782598
- Lnpep (leucyl and cystinyl aminopeptidase): ISO PMID:15218296
- Ccne1 (cyclin E1): ISO PMID:17483252
- Cdk2 (cyclin dependent kinase 2): severity, ISO PMID:9673386
- Daxx (death-domain associated protein): ISO PMID:23539629
- Ctnnb1 (catenin beta 1): ISO PMID:17418409
- Kras (KRAS proto-oncogene, GTPase): ISO PMID:19542870
- Spp1 (secreted phosphoprotein 1): ISO PMID:16633066
- Pdgfrb (platelet derived growth factor receptor beta): ISO PMID:15791568
- Erbb3 (erb-b2 receptor tyrosine kinase 3): ISO PMID:16962163
- Apc (APC regulator of WNT signaling pathway): ISO PMID:18570730
- Cdh1 (cadherin 1): ISO PMID:18295959
- Pdgfra (platelet derived growth factor receptor alpha): ISO PMID:15791568
- Dnmt3b (DNA methyltransferase 3 beta): ISO PMID:15721400
- Igfbp3 (insulin-like growth factor binding protein 3): disease progression, ISO PMID:17952116
- St14 (ST14 transmembrane serine protease matriptase): ISO PMID:16439987
- Atp7b (ATPase copper transporting beta): disease progression, ISO PMID:15790435
- Areg (amphiregulin): ISO PMID:16962163
- Nkx2-1 (NK2 homeobox 1): ISO PMID:17504987
- Chek2 (checkpoint kinase 2): susceptibility, ISO PMID:17164260
- Dnmt1 (DNA methyltransferase 1): ISO PMID:15721400
- Inhba (inhibin subunit beta A): ISO PMID:16423381
- Mapk1 (mitogen activated protein kinase 1): treatment, ISO PMID:24917306
- Erbb4 (erb-b2 receptor tyrosine kinase 4): ISO PMID:16962163
- Pole (DNA polymerase epsilon, catalytic subunit): ISO from ClinVar PMID:23263490 | ameliorates, ISO PMID:29505428
- Inha (inhibin subunit alpha): ISO PMID:17143484
- Kdr (kinase insert domain receptor): severity, ISO PMID:16557278
- Eno2 (enolase 2): ISO PMID:18156975
- Pten (phosphatase and tensin homolog): ISO PMID:11156411; ISO PMID:17418409
- Fgfr2 (fibroblast growth factor receptor 2): ISO PMID:17525745
- Egfr (epidermal growth factor receptor): ISO PMID:16962163

Further genes annotated to more specific terms (19):
- Bet1l (Bet1 golgi vesicular membrane trafficking protein-like)
- Pdcd10 (programmed cell death 10)
- Cd55 (CD55 molecule (Cromer blood group))
- Irf1 (interferon regulatory factor 1)
- Angpt2 (angiopoietin 2)
- Brca2 (BRCA2, DNA repair associated)
- Axin2 (axin 2)
- Msh6 (mutS homolog 6)
- Tgfbr3 (transforming growth factor beta receptor 3)
- Arid1a (AT-rich interaction domain 1A)
- Angpt1 (angiopoietin 1)
- Pik3r1 (phosphoinositide-3-kinase regulatory subunit 1)
- Foxo3 (forkhead box O3)
- Ptges (prostaglandin E synthase)
- Rrm2 (ribonucleotide reductase regulatory subunit M2)
- Ebag9 (estrogen receptor binding site associated antigen 9)
- Tsg101 (tumor susceptibility 101)
- Gpx3 (glutathione peroxidase 3)
- Tp53 (tumor protein p53)

Identifier: DOID:9004265
Synonyms: endometrioid adenocarcinoma; endometrioid adenocarcinomas; endometrioid carcinoma
Parent terms: is a endometrial carcinoma
Child terms with annotated genes: endometrial adenocarcinoma (23)
